Marsili syndrome
Drosophila melanogaster, Alliance of Genome Resources disease annotations

A syndrome that is characterized by a lowered ability to sense pain, to experience temperature, and to sweat and that has material basis in heterozygous mutation in the ZFHX2 gene on chromosome 14q11.

Identifier: DOID:0081075
Synonyms: Congenital Analgesia, Autosomal Dominant; Indifference to Pain, Congenital, Autosomal Dominant; INSENSITIVITY TO PAIN, CONGENITAL, AUTOSOMAL DOMINANT; MARSIS
Parent terms: is a hereditary sensory and autonomic neuropathy; is a autosomal dominant disease; is a Congenital Pain Insensitivity
Evidence codes: IEA electronic annotation

Associated genes (1):
- zfh2 (Zn finger homeodomain 2): implicated via orthology, IEA based on ZFHX2 (Hsa), Zfhx2 (Mmu)
